benign familial neonatal-infantile seizures
Homo sapiens, GenCC gene-disease validity submissions

Identifier: MONDO:0011140

Genes (2):
- KCNQ2 (potassium voltage-gated channel subfamily Q member 2): supportive (autosomal dominant, Orphanet) PMID:23360469
- SCN2A (sodium voltage-gated channel alpha subunit 2): supportive (autosomal dominant, Orphanet) PMID:12243921
